Organism: Mus musculus
Source: miEAA, miRTarBase mature

microRNAs (2):
mmu-miR-3098-5p, mmu-miR-384-3p

microRNA set: Fbxo32
